cognitive disorder (part 2 of 2)
Homo sapiens, Harmonizome dataset GWASdb SNP-Disease Associations

A disease of mental health that affects cognitive functions including memory processing, perception and problem solving. (Human Disease Ontology, DOID_1561)

Link: http://jjwanglab.org/gwasdb/gwasdb2/gwasdb2/go_trait/DOID:1561
Set type: disease
Association: gene-disease associations by manual GWAS curation
Measurement: genetic association by data aggregation from genome-wide association and other genetic association studies

Genes, continued:
CKLF, TCF12, TANC1, CHST8, BOK, VSNL1, PLPP4, SIMC1, LRAT, TSPAN8, CTCFL, TXNDC9, PAPLN, TRAPPC10, KIF1A, FXR1, RNF123, TFEB, AK3, AFF3, LINC01550, ARHGAP20, ACKR1, NCS1, CYRIB,
SQSTM1, TAGLN3, MTUS2, CLEC16A, ITIH2, TAF2, LINC01630, ROR2, COL18A1, GLYATL3, SP4, MEGF10, P2RY14, DHX29, PIP4K2A, OTUD3, FLOT1, ALOX12B, TBC1D2B, DMXL1, PRRC2C, CCDC83, TCTA, VPS13B, CTSF,
ZFP90, MPZL1, CDC25B, LYZL4, CACNB3, GNAI3, GMPR, TACR3, SLC1A7, CCDC134, USP13, EFHD1, USHBP1, GOLGA3, RYR1, GPSM3, CDC45, CUL9, LOC100379224, WDR54, RGL1, PLEK2, FAM151B, PDLIM3, TDRD10,
BABAM1, GAREM1, TRAF3IP2-AS1, LOC390956, ZNF490, MROH8, SLC4A1AP, ZBP1, GRIK5, MPP7, ATP8B3, SGO1, TDRD9, B3GALNT1, OXTR, CAMK4, ZMAT3, SHC4, CIT, ZFYVE16, LMBR1L, MTMR6, BPIFB6, RBM15B, TRIM71,
APOC4, TMCC3, CERKL, CDON, ACSM1, GATAD2B, FOXO6, SLC27A1, CCBE1, DYNC1H1, PLCB2, WDR64, IFNLR1, MXRA5, OR5M1, PROP1, PSORS1C2, CDIP1, CDKN1A, AR, WNT7A, LINC00113, IL6R, STX2, EML1,
EPHA1, PITPNC1, OPA3, DMRT1, EPS15L1, BRWD1, PRSS3, KIAA1549L, KCNH5, FAF1, POLR1D, SLC39A1, NFIX, ADIPOR2, SELP, AKAP9, LIAT1, CFAP45, APOO, CAAP1, CBX2, NR2F6, CTSH, RASSF4, FRMD3,
EPB41L2, ZFHX4, LOC343052, DVL3, BMAL1, DENND4B, MRPS21, ENTREP1, ZNF320, TMEM63C, LINC03122, PAK2, KIF5B, HLA-DOB, ABCB4, MDK, ACSL6, STUM, DIAPH3, UBIAD1, RALBP1, FMO6P, PIAS3, LINC00240, MARCHF5,
TLR1, MTARC2, FBXO11, POLN, C15orf32, PARP15, PHEX, RNF44, ATXN7L2, TVP23C, CLVS1, RPN2, AHI1, NCOA5, SLC7A10, CREG1, KCNJ11, PIWIL1, FGD2, ANKEF1, MCTP2, EFTUD2, ZNF831, GARRE1, MGST3,
SPINDOC, LY86, RNPEPL1, NKX2-1, IFT172, DNAH8, TTC1, ARAP1, PTPN21, SULT6B1, STK11, AK8, RIPOR2, NME9, TRPS1, ZNF224, CRLF1, ETV5, NAV1, LY6G6D, MTMR9LP, TNS3, USP35, C14orf39, ZNF197,
FMO3, ALCAM, SPACA6, RELB, CORT, PTBP2, UTS2B, KCNS1, EFR3A, LOC400794, NOL4, SEPTIN9, MAL2, P2RY6, LRRC7, SCAND3, EXOC6, VRK2, TARS2, DDX50, PROM1, CHST12, GTF3C4, FANCL, C3orf70,
SCN1A, KPNA4, SREBF2, PRKAG1, FAN1, TPRXL, GEMIN7, WIPF1, DDN, VCAN, LRP1, RASSF5, LOC100133207, PRORP, JPH3, MTRF1L, CCR9, PTK2, TMEM252, MAP3K15, DLGAP2, MMP20, SYCE1, PPP1R11, RNFT2,
ITGBL1, LYVE1, LSM14A, MS4A2, MLF2, SLC6A17, ANPEP, KLHL29, OTUB1, ZNF518A, UGT2A1, TRPM7, CFH, GID8, PTPRR, LNX2, POU2F3, RASGRP4, EVPL, DDX21, GOPC, CCDC184, COX8A, CYP4Z2P, MCUB,
INIP, CYP4F11, SLC25A45, RBM20, LINC00687, IQCC, BTRC, MFN2, CENPO, PPP1R36, SAMSN1, ELP3, SPRED2, BNIP2, SYN2, C8A, SLC28A3, MS4A4A, EPG5, DDR2, SERPINB13, TANC2, ELAVL4, ITPRIP, TEX35,
CERS3, RADIL, WDR88, TOM1L1, NHLRC2, ALG5, HERPUD2, UGT2B4, TIMP2, CARD18, IL34, CCDC148, FZD2, ARFGEF2, ITPRID1, PRKAB1, ZNF608, MROH2B, GALNS, LRRC39, ASCC3, BRMS1L, TBC1D8, NAA40, TESC,
TBC1D2, GLDC, HDDC2, CLLU1, SHROOM3, NOX3, ARHGEF10, SFI1, CASP6, PPM1H, PLEKHM1, C1GALT1, MAPT, SLC67A2, SCN2A, VAV1, LOC100505920, RGS12, CPS1, BICRAL, CLSPN, TAS1R2, LDLRAD3, PPFIA4, FURIN,
VPS54, PPM1B, AEN, ENTPD5, SHISAL2A, TMCO5B, LCE3E, CCNH, SERPINB4, ERO1B, KIFBP, CFAP57, PAQR8, ZRANB1, BRAP, IRF2, GABRR2, MARK2, RIPK4, PDZD8, CASQ1, SELENBP1, MIR100HG, GRB14, ZNF343,
DRAM2, LINC01621, ZCCHC7, BCL2A1, C1QTNF3-AMACR, MYL2, HTR7, ZC3H18, PAK1, TMPRSS4, ADRB2, PRKCQ, WWC2, LEPROT, NEFM, HOMER1, FANK1, LOC100132330, CYP4B1, EFCAB14, PPP1R14C, SLC20A2, GPN1, GCNT1, JAGN1,
TMCC2, LOC283194, NWD2, IMPG1, ZNF333, BTBD16, RBM23, SNX16, EDIL3, HS3ST3A1, XYLT1, MYL1, JPH2, SLC25A14, IFT122, FER1L4, DGCR8, CMYA5, CASP8, CREB3L1, NAV3, KANSL1, PDK4, ANKLE2, NEDD9,
LOC100505853, FAM222A, OTC, ARMC3, SPATA8, MPZL2, IPO13, PABPC4L, TSHZ1, CPO, RALGAPA1, CAPN14, LRIT2, MGAT5, SEMA5B, TEX38, TANGO2, SAMD7, SCD, SACK1F, EIF4E3, SCN3A, TBL1XR1, DUOX1, LOC100507431,
PEX5L, FHOD1, TXNRD3, IGF1, TBK1, POTEA, DBF4B, RANBP3, BIVM, PLEKHD1, PCMTD2, ZGRF1, ARHGAP27, PDCD11, SCEL, OTUD7A, CTNND1, SLC39A9, LTAP1, RIMBP2, TAF5, SNX30, STAT6, UBAP2L, FER,
ACSL4, CYB561, RBBP5, MYH16, CFAP299, TMEM268, ADNP2, ANOS1, GZMK, INSIG2, BCL11A, HNRNPLL, UNC80, GUCY1B1, RANBP1, ATP5MK, REPS1, PTER, RGS11, PRELID3B, FCRL1, GRK6, TECRL, GPANK1, FRMD8,
CDS2, TTLL6, PTCHD1, MAN1A1, RSRC1, STK38L, LOC100288728, SUN5, C3, BANF2, SFRP2, ABHD16A, GALNT14, CALHM2, TMEM14A, TNFSF13B, PPP2R2A, TAS2R19, ARMC7, P2RX6, CDC20B, BIVM-ERCC5, CWF19L1, MADD, MYH11,
SCUBE1, ACVR2A, TBX15, ACTR3B, SPATA7, NUP210, RFC5, LRRC41, HEPH, PIGT, YIPF7, ZNF195, FAM13A, FEZF1, TRMT13, COL24A1, DTNBP1, ZDHHC8, ZNF366, DEFB122, KCNG4, COPA, ADPGK, PPRC1, AKAP10,
ATP8A1, NSMCE1, TCTN3, ZNF124, MRM3, PGR, BRINP3, SLC13A1, GPRIN3, GALP, FBXL17, FLJ16171, APOOL, TEX101, TSPAN32, CBLC, MAGEL2, C6orf15, B3GLCT, UGT2A3, KIAA1958, MTR, MS4A3, C1S, PMFBP1,
PHF21B, ADAMTS2, DDX27, IL16, FBP1, SDHAF3, SLC47A2, ALDH18A1, PSMB9, RGS3, TNRC6B, NAP1L1, ZNF257, ANGPT2, ERGIC3, PSAT1, CCNJL, COL5A3, CLDN10, LOC100129027, KLF7, GUCY2GP, ZNFX1, SASS6, COX20,
CD8A, ANGPT4, CACNA2D2, MEP1B, PAPPA, LARS1, ADGRD2, ZNF408, CFAP43, PES1, RNASET2, EFL1, VPS13A, DTHD1, SNAPC3, ZNRD2, SMAD3, CCDC13, GLRX3, NAT1, BPIFB3, RNF144B, RRP1, LMO3, CWF19L2,
GOT1, CBLB, STYX, LOC339298, TXNDC11, DPP9, SUPV3L1, SUPT16H, RBP2, COPB2, PSMD14, SLC30A6, TAB2, RBP1, EIF2S1, SLEAR, EFHC1, TANK, PLBD1, SSBP3, GRAMD1B, DHX34, LIPA, MAPKAP1, TPRG1,
KYAT3, CHRNA9, CHI3L1, ERMAP, HAS2, SHOC1, SERPINB6, CDO1, CCDC25, SMIM21, EVI5, XDH, CNTN2, TF, KREMEN1, CARMN, CNGA3, ATP4B, PCDHGA2, CLEC4M, NEIL2, ISM1, MYO7B, CCDC73, TRAPPC3L,
PSTPIP2, NDP, PTP4A1, EIF2B5, AFG1L, TWF1, SHCBP1, SSPOP, SCAF1, OR4K13, NYAP2, ATF7, TRPV2, RP9P, NDUFV3, PC, RPRD1B, UNC79, SLC35E1, CRAT, TTYH2, NPC1L1, JAZF1-AS1, WDR33, MICB,
HIPK1, COL17A1, GLOD4, PTGIS, CYP4F12, CARTPT, TCEA3, BBS7, PDGFB, LONRF1, TTLL9, CHST9, MIPEPP3, ZNF37A, RASD2, OR52E2, ZFYVE26, RIPK2, KDR, FRMPD1, PKNOX2, INPP5J, FZD3, CTR9, ABR,
MLN, CNTFR, MEIS1, FAM171A1, GCKR, BUD23, PLEKHG5, ATP11A, TMEM156, QKI, SATB2, DDX10, LOC100506082, IARS2, STK10, EEF1E1, LEMD2, ST6GAL1, WNK2, NYNRIN, SERINC5, B3GAT2, SMARCD2, LINC02914, CALHM5,
C17orf67, LHPP, MEGF6, CPAMD8, SCLY, MAOB, ZAP70, NRG2, SEPTIN10, ARHGAP21, CD33, SLC37A1, UFSP2, PADI2, PLCXD3, XRCC4, FFAR4, RNF11, MYOCD, CETP, PP2D1, DSTYK, CXCR1, MIPOL1, HPN,
LOC100506457, ERCC6, OSBPL11, PRSS48, KDM4B, DYNC2LI1, TNFRSF10D, LPCAT1, SNX19, CSRNP3, MUC16, AUH, CDHR3, ERC1, PPIE, PRMT7, ACAD10, LOC100507291, CNTLN, FARP2, LOC100505938, PURG, TCN2, GSDMC, EMC2,
SPATA31H1, SLFN13, LOC100506985, PPEF2, ADGRG5, SPATA17, ATOSA, HLX, ZC3H12D, WASHC4, CWC27, AKAP3, PPP4R1L, PRSS16, MND1, RHO, TNFRSF8, NHSL1, NT5C1A, JAG1, LOC284837, TNC, PCNT, GFOD1, LOC100505841,
NADK2, ZNF532, MYH9, BFSP2, RAB22A, ANKRD12, LGSN, VPS13D, OR52B6, THAP8, CIDECP1, NEIL3, CHEK1, FAM53C, H1-8, GUCA1C, RAB38, VMA12, CFAP69, PRR5-ARHGAP8, THUMPD3, VWC2, RRAGD, PDGFD, PASK,
TPM3, ZNF282, PTRH2, ITGAM, PCK1, NINJ2, COL11A2, EBF1, ZNF750, ARHGAP45, RHEB, SLC15A3, DSG2, LRRC72, SLC71A1, PINX1, HS3ST2, PMEL, ABCC8, TRIM8, MYLK4, DHX33, SHISAL2B, TMTC2, DVL2,
PTPRC, INO80D, RFFL, UBXN11, SESN3, ATG3, TRPC5, DIRC1, HAUS4, QPCTL, PILRA, SCAMP1, RBSN, CALHM4, AFM, MBNL1, DNAI1, ZNF229, INPP4B, AGTPBP1, PRMT8, PHF1, EPYC, ZFP64, LOC158435,
HDLBP, SCG5, CFTR, KCNK16, GNB4, PDRG1, NUCB2, TMEM163, DERL2, VPS8, MTMR4, COG6, PPP1R21, TEAD4, FLJ21408, SREK1IP1, EIF4G2, GOT2, LOC388210, SPMAP2, UBE2R2, HSF5, ADTRP, TPRG1L, DSC1,
PART1, IVD, RPS9, BECN1, IL21R, RNF31, MRC2, BMS1, TUSC3, LOC100506532, ERBIN, SLC35A3, CCND2, ATAD2, BIN3, CTU2, AMIGO2, CPT1A, PLEKHG3, CALCR, KCNK10, REPIN1, ATP9A, CHFR, SOHLH2,
ABHD17C, IL17B, BFSP1, LOC100505797, ZC3HAV1, ACR, FOXK2, METTL15, HPS1, VWA5B1, ERLEC1, SNHG32, BRCC3, GBP4, EVA1A, LHCGR, KRR1, MAPK15, OTULIN, RLIG1, ANKH, MYOM1, UBE2H, SIPA1L1, FAHD1,
ZHX3, PLCG1, NLRP8, LOC100507377, EXTL2, FAM171B, RWDD1, CCDC102B, SNHG29, MINDY3, KIFC1, SYNE3, TTC8, RSPO4, RNF7, ZNF749, PPP1R16B, CPEB2, C20orf173, DNAH12, PIEZO1, STAM2, MCM3AP, LOC440040, LRCH1,
CCDC82, HGSNAT, LINC01559, FAM120A2P, SYDE2, IL1R2, DBI, SCAF4, DENND2B, TRIM33, AGMO, TRIM14, CPN1, DCAF12, CARS1, FPR3, E2F2, SLC25A46, PIK3C3, KCNAB2, LOC646730, RNF152, KIAA0753, KCNT1, GSTA3,
ARFGAP2, PDE1B, THY1, AFG2A, PDK1, CHRNB3, ELAC2, LOC100506272, PSMB8, ZSCAN12, KLHL41, GABRA3, PSME4, KIF6, CACNB1, WHR1, FANCD2, YES1, DPH5, FCER2, ZSCAN2, EGFL6, CIART, HEATR1, GNPTAB,
DENND6A, TACC3, SLBP, HNRNPM, ZNF208, MIS12, SPATA6, STK33, PCDH7, IZUMO1, BTG4, EIF3D, TGFBRAP1, FANCC, AKAIN1, SLC17A2, DNM1, EIPR1, BBS5, NIPAL1, FNTA, MIR9-2HG, ITGA4, GSTA4, FAM216B,
FPGT-TNNI3K, PLA2G2E, LMBR1, ERI3, FUT2, FGD5, FOXRED2, FZD6, CFAP96, MEX3A, ATP2B1, LOC100505504, CSF1R, HERC6, GRIN3B, SRRM4, GLRX, EPHB6, BCAT1, LOC284009, NDUFC2-KCTD14, SPSB1, SCN4A, TRHDE, TMEM129,
UNC13B, CCDC136, KDM5A, ALB, DNAJC5, MBD4, CHRM5, BOD1L1, WDR25, SYT14, SNRPN, USP12, NDUFA11, CHPT1, LOC100134391, MGLL, TMED7, DSCC1, DOC2A, LOC440600, ATP6V1C1, MANBA, UNQ6494, ZDHHC7, PTPRF,
TEX41, TTC12, ITPA, IRAK1, FMOD, RAMP1, ACTL8, SNX24, GGA2, SLAMF1, CD101, METTL16, ACADL, INKA2, LYPLAL1, GMEB2, HID1, CCDC7, LINC01554, LRRC38, ITGB3BP, PRDM14, CEP295, FAM120B, AMMECR1L,
TACC2, ZC3HC1, NPFFR1, ZNF503-AS1, SAMD12-AS1, COX16, NRF1, A2ML1, ZBED5, ZNF440, SPMIP2, LOC100288336, XPR1, LZTS2, MSANTD1, TPCN1, CERS2, NAP1L4, SEC24D, TSPAN2, LOC100506289, DLST, NR2C2, ARHGAP30, LOC100129620,
TMOD4, SCAI, NPHP4, DRD3, RAC1, CAPZB, RAB11FIP4, LRTM2, ASNS, LINC01618, ZRANB2-DT, PLD2, MFN1, BZW1, POMK, HOOK1, TYW2, ESR2, DIP2A, DYNC1I2, DTX2P1-UPK3BP1-PMS2P11, MMAB, PHLDB3, FRK, TTC9,
NXPH2, SF3B3, SEPTIN4, IQCE, SDR42E1, DYM, PSG9, LINC00316, DENND5A, HOXA3, LSM10, P3H2, TUFT1, ABCA8, SCOC, TFF2, PAM, GAD2, RAF1, POU1F1, RORC, RRP15, LOC100506188, PPP2R2C, RASGEF1A,
ALDH1A3, FAM110A, SIDT1, SPDL1, GNAI1, EFCAB12, ABCG5, RALGPS2, CNGB1, HERC3, CFB, CSTPP1, KCNN1, INCENP, C2orf69, NIPBL, APOM, GALK2, SMIM2-AS1, IRX3, C9orf153, GAA, SCML4, SLC6A18, FIGLA,
WDFY2, SLC7A9, GNG4, CAST, LGI2, NEK10, TMEM41B, OSBPL7, PRR5, ANKRD2, HOOK3, CABP1, TRPV1, RFWD3, MS4A14, SANBR, PRKG2, VPS37C, TYRP1, SMARCD3, CHMP2B, PAX7, TAFA2, PPIP5K2, COQ8A,
C2, ACADSB, BCAS4, CEP85, RBM14-RBM4, NKAIN1, PHF10, TEX10, BLOC1S5-TXNDC5, LOC100288798, RIMKLB, ZDHHC21, KIAA0408, COX6B1, LOC650157, BRD3, CTPS2, TTC28, MAP10, CCL15, KLHL40, CACNG1, RAB3B, SIRPA, LOC284080,
NOBOX, LINC00525, CGA, CDKN1C, MCF2L2, JAK1, MYO18A, LRP2, INO80E, EMILIN2, REM2, COG4, SELE, STK36, DOCK9, FAM184A, OR2B3, ZNF582, CDC42BPA, EIF2B1, FLJ37035, NUP98, KCNH2, TCF15, BCKDHB,
C1orf54, CD274, TMEM232, CNIH1, KITLG, TBC1D32, CHID1, ECHDC1, SLC16A4, LINC00507, ZSCAN32, NT5DC1, SOBP, QTGAL, ZNF488, NCMAP, TMLHE, VWDE, BRSK2, KRT71, ATG10, RLBP1, TENT4A, SLC25A12, KBTBD2,
RAVER2, TSC22D1, RTL4, C14orf132, LOC100630923, DDOST, ZNF12, PLPPR1, ACOT6, SMAD7, TAC1, BDH1, BPIFC, HLCS, PRPSAP2, PKIB, CAND1, MAP9, PDE6A, EMID1, NUDT1, NXF1, CALD1, DHRS2, PAX3,
KRABD5, WDFY3, PLA1A, ARG1, MFSD2A, TTC23L, LOC100294145, MYO9B, NIBAN2, MNDA, ATP10B, CBX1, KCNK2, SNX11, NFE2L1, MPHOSPH6, CSF2RB, RFC3, SLC39A13, TNNT3, KALRN, GIPC2, TET3, VWA5A, STAMBPL1,
TMEM184B, PATJ, BTBD7, CALY, UBE3B, LOC145845, CC2D2A, CHRNA2, SCIN, SDAD1, MUSTN1, TMEM219, NECTIN4, LOC100506159, GMPS, NR1H4, EFCAB7, PLEKHA6, NOP16, PRKRIP1, SLCO2B1, PPP2CB, CSNK2A2, PBX3, CSRP2,
SH2D4B, ZBTB9, GAS2, CACNG4, KIF23, ZNF454, TMEM135, MCHR1, EBAG9, ANKRD28, CLUHP3, OR4B1, HULC, CEP290, MAT1A, EPSTI1, SLC37A2, NTN1, CLPB, RNF217-AS1, HINT1, FANCI, BAG6, FIRRM, GRHL1,
KCTD16, ADIPOQ, JUP, ACADM, BMP6, UBE2QL1, CIPC, KCNS3, ALDH6A1, LINC00466, ALPK2, PPP1R9A, SUMO4, STON1, TUBGCP3, SH2D3C, NDST4, MOV10L1, SCYL3, BCL6, ACACB, RNF146, TAF1L, ANTXRL, SLC66A1,
TRIM40, SAMM50, STEAP4, SLC25A36, NEK2, ZNF311, TBC1D7, RHBDD1, HFM1, GREB1, UXS1, LAYN, ASB1, PSMD13, IL4R, LONRF3, NAA16, TRIOBP, FAM53B, SUSD1, PLAGL1, RAP1GDS1, MED23, ABCC13, LASP1,
ITCH, CCDC180, SLC6A11, CLEC7A, DIDO1, KNG1, SHC3, EGF, ADAM29, RNF39, HK3, CSGALNACT2, ALDH1L2, UBR5, CPLX2, HYLS1, MYO1H, AFAP1L1, USP43, RP1L1, CPPED1, AP3D1, SEPTIN11, RBM28, USP24,
MUC21, LOC349160, HDX, NSUN7, DKK2, LOC286370, LOC284788, DPEP1, AKR1C3, RDX, BTBD2, GFRAL, TMEM184C, PTCHD3, PTPN1, KCNIP1, KCNJ3, PEX14, GIN1, DSC3, DZANK1, SEC11A, ATF3, PLPP3, KCTD10,
LOC100506860, MBD5, HLA-DMB, EFCAB6, CCDC178, IFT52, AMBP, ANKRD31, COPZ2, SFSWAP, TNPO3, C8B, ATG2B, CNGB3, DEPDC1B, TRIM10, IRF8, ORAI2, RIMS3, PPARGC1A, FABP12, KBTBD8, NFX1, ZNF682, DDHD1,
NDST3, PAICS, ZFYVE1, SFMBT1, CARD11, IL17A, PLEKHA1, LAMA4, UBE4B, QDPR, DNASE1, LOC145694, OR6C74, LIPF, APAF1, STOX1, CTSC, PGM2, TEX29, CEP192, USH1C, ZNF829, TSPAN14, ZNF516, HOXD3,
NEB, KLC2, MFSD12, HRH1, MS4A5, TYW5, ITGA1, PKP2, CDS1, TATDN1, LGALS9, EFEMP1, CATSPER4, RSPH14, HEBP2, SLC22A8, TAF4, TLR6, UQCC2, SLC29A4, TARS3, CCDC150, HADHA, TRIM6, TNS2,
SLC25A24, DGKG, ASIC1, SLC19A4P, CAV2, CENPU, HOXA11, VPS25, GNA12, SPNS3, EMBP1, SART3, POU6F1, EIF2AK4, VBP1, MYLK3, FAM241A, IGFL2, ZMYND8, RIF1, SOD2, ZNF264, PRIMPOL, ZNF71, CD300LB,
FLT3, EXT2, ABLIM2, LOC389033, PDK3, KLRF2, DDX20, LOC441666, A1CF, DDB2, CCDC3, NDUFS5, TDP2, PCDHA1, PFKP, GNG2, PM20D1, CDCA8, SUCLG2, CTXN3, CECR3, ME2, CHKA, SSR3, RPS6KC1,
CEP85L, LOC100133286, CDK2, ACTB, SLMAP, TOGARAM1, LINC02817, RPS15A, MEP1A, TSEN15, LAX1, DTD1, ZNF354B, CISD2, MYH15, HAGH, ANKRD33B, FIGNL2, RNF25, ABI1, INPP1, GDAP2, SNX31, FAM124B, ZNF214,
MTMR14, SLC9B2, HGF, CDC42EP3, RDH10, EXOC2, MTNAP1, DIAPH2, C12orf42, SERGEF, ITGA8, RMST, VSTM2B, PLIN4, PGM5, MCM3, REC114, REL, SGSM1, SELL, AHCTF1, GNG7, MS4A15, USP2, FOLH1,
MYO1B, GABRA2, LINC00593, FOXP2, MEF2C, NRDE2, ITGA6, PACSIN3, SPOCK3, SPI1, EARS2, CCL28, PLOD2, YWHAE, DNAH10, PZP2P, ABCA6, SP7, CHRM3, MICU1, CLEC4A, ELOVL7, GAB3, ARF1, TPST2,
HELT, CRYGA, SH3PXD2B, CYP1B1-AS1, NFYC, OSCP1, GTF2H3, MUC6, TRAP1, VILL, ARHGAP23, MAVS, SYBU, BNC2, ARK2C, FRMD5, ZNF521, AGR3, LVRN, YEATS2, CPLX1, LOC285627, SGCG, ANKRD26P1, HMGN4,
ABCB1, E2F3, TXNRD1, THEMIS, AIRE, OSER1, TTC41P, RRAS2, PCARE, MYO3A, NRP2, DCAF8, SEPTIN2, IL38, HEATR3, LINC02389, DHX37, MIR3667HG, LOC283693, NOVA1, CYP2C19, UBE2D3, PLIN1, NFATC1, ADGRF3,
UMODL1, TIMM17A, PSG11, TUBD1, RECQL, IFT27, FILIP1, BORCS5, ERN1, IL36B, ZFP2, MRPS15, CAV1, EMP1, MACROH2A2, PLCD4, DDX3X, SIGLEC7, LINC01588, TNFAIP6, C2CD5, LAPTM4B, TRIM35, SACK1E, USP37,
TXNDC2, AP1B1, TDH, CNOT9, ZBBX, DNAI2, MYH7B, DDRGK1, ZNF142, DEFB131A, PPP4R1, LINC00536, RNF139, ADGRB1, LOC441204, AP3S2, KRT38, OR6T1, ZMYND11, FBXW7, C16orf96, METTL25, HSPA12A, HLA-DRA, DCHS1,
TP53RK, FBL, SV2C, FBXO25, MYH8, INSR, KIF3A, CPSF6, PRPF31, SCGB2B3P, ZNF815P, TTC32, ROCK2, NBN, KLHL6, CIITA, SYNE2, POLR2J4, LOC643339, CLECL1, JHY, TMEM61, MAP3K5, SYCP1, UPK1A,
OR1D2, CHRM2, HCP5, SLC17A6, MGAT3, ZNF385C, MYLK-AS1, GBP7, DNAJC15, SLC11A1, HSD17B12, PELI2, UBOX5, GAS6, HOXA4, MAPKAPK2, MRPL52, AAA1, CGRRF1, TBC1D4, PSAP, CORIN, PBK, ZFR2, LRP5L,
DUSP10, BTBD9, ANXA9, CCDC12, MYOC, OPRK1, SPTLC2, AXDND1, PSG4, DMRT3, ENPP2, XCL1, LOXHD1, C5orf15, PTH, MAP3K20-AS1, PDHX, EBF4, MAPRE2, HNRNPA1L2, CCAR1, VIL1, CCNI, HJURP, PUS10,
VIP, BLTP3A, LRIG3, ABHD10, TTC22, ITGAV, SLC29A3, TTC6, SAAL1, SNRPA1, IL33R, RND2, CWC15, SERPINE2, PHLDB1, HELZ, LOC100506446, FERMT1, STK40, TTBK2, VCL, AAK1, STXBP5L, CCDC80, ZNF816,
PREX1, BRCA2, KCNB1, HAT1, APOBEC2, SLC25A26, HAUS1, CRABP1, RIMS2, HTR2C, SEPTIN7P9, HEMK1, IQGAP3, TGFBR2, STK31, DYRK1B, KRT76, LNX1, DMGDH, MEPE, CDK7, S1PR2, SLC1A1, RAB35, FHAD1,
MED31, SRI, SGPP1, LOC400685, DEFB1, WDSUB1, PRODH, IL36RN, LPA, OCA2, GALNT13, POLA1, PARP4, NMB, COL6A2, NIT2, FAM180A, ERCC6L2-AS1, OC90, PER3, RGS22, SYNDIG1, SCP2, SLC9B1, NFYA,
MME, SPMIP7, HELB, APH1B, XXYLT1, LRRC66, TSPAN19, RAB3GAP1, FKBP4, ST6GAL2, DYDC2, ADAM10, MORN5, DPF2, EGFEM1P, ZSCAN31, PFKFB4, TNFRSF10B, TOMM70, VWC2L, BRCA1, SH3TC2, PLCZ1, LOC100128276, LDB2,
HAX1, RAD18, SLC2A13, SACK1B, EEF2K, TBC1D3P5, MLPH, JCAD, ADAMTS12, GLG1, HIBADH, PUM1, MAP1B, TTC3, RBM15, SMC6, KANSL1L, DPYSL2, CDKN2B, UPF2, NBR1, ASZ1, CDH2, TRIO, GARIN5B,
WIPF3, MAP1LC3B, CYTH1, SLC36A1, UBD, HSDL2, SOAT1, PLEKHH2, HABP2, RHOA, FAAH, PHYH, PCDHGB4, ELF1, SLC23A2, SYNJ1, MEAK7, RAP1A, ATP1A4, MCM6, PRKCB, GRXCR1, CFAP263, FLJ33581, IQSEC2,
C5, RERGL, MLF1, KRT35, ITPK1, EYA3, KIF2A, RNF24, ADAMTS5, LCT, HAPLN1, PRDM2, LMBRD1, DACH1, MYRFL, LAMB1, RHAG, AKAP8L, ST6GALNAC1, GLT8D2, TNFRSF13B, LOC646813, SIGLEC5, TSPOAP1, SMAP1,
CRYM, TCP11L2, GCK, TMPRSS2, GZF1, SP140L, MINDY4, CCDC146, ECT2L, RGCC, SECISBP2L, MTCL1, LIMA1, SORCS3, CTAGE1, PCYOX1L, ART1, TNRC18, CECR2, SCTR, MTHFSD, SYNRG, PROKR2, ZIM2, SLC35G1,
ARHGAP28, LPAR3, OSBPL3, U2AF2, ZIK1, EHMT1, MAP3K19, YTHDC2, ZNF841, KDM4D, ACVR1, SLC15A2, SGSH, RBM45, SNED1, SPAG1, NMNAT2, CHRNA3, TBC1D21, TTLL7, HOXA11-AS, POLR2B, MXI1, LOC286359, SYCP3,
ATG7, SPPL3, OR10G9, EPB41, CMSS1, FOXL2, PLA2G5, PROSER2, PPP1R12A, UTRN, LOC100505918, ELFN2, BARX2, EFCAB13, ELAVL2, TRIM41, SLC26A11, LOC256374, LOC339622, VWA3B, CYB5A, MYCL, PSMA8, SETDB2, RIOK1,
CCDC93, SH3BP1, HERC5, SP100, ZRANB3, TMEM105, IPPK, CXCL8, DAP, MAPK8IP3, ACYP2, KAZN, GCM1, NBR2, CIZ1, ZNF550, KTN1, LRRC3C, RCBTB1, SQOR, KCNQ5, KRTAP22-1, LRP4, FLNB, FAM167A,
COL5A2, PMS1, ATP2A3, LCTL, DPY19L2P1, TCHP, ZNF225, CD55, SLC30A1, EZH2, WIPI1, RAPGEF5, ANGPTL1, GBP1, NRIP2, SEC22A, SNF8, DMAP1, C6orf118, POU2F1, TMEM44, EFNB2, GLB1, PDE8B, LOC254896,
NGEF, LOC100506869, SMCHD1, ADGRF2P, ACSM5, CDAN1, SLC60A1, P2RY12, CLEC2A, SNPH, DOP1B, HMGXB4, CYYR1, EXOSC7, SLC9A1, GATA5, FGFBP1, CSNK1E, YKT6, ARFRP1, ATE1, ATRN, TDRD5, DHX57, GPR87,
CCDC8, GIPC1, ELF5, TRERF1, CBS, HLTF, CPQ, TMEM167A, MALT1, CDX1, CYP4F2, KRT4, FBXO10, ZNF37BP, RUNX3, KERA, NAT10, CAPG, FSD2, HAGLR, IRAG1-AS1, ABCD2, LOC100506124, LONP2, PTPN6,
OIT3, FSTL1, FBN2, IGF1R, GYG1, TMEM138, CYB561A3, JAKMIP1, TMEM72-AS1, BASP1, FAM162B, XRCC2, STARD4, SLC22A5, RGS21, ZSCAN30, MIGA1, VSTM5, DEDD, INSL3, NCOA1, NEK11, TULP4, PLK4, MMP9,
C2CD2, COBLL1, DARS1, CYP27C1, RCSD1, SCYL2, ENPEP, PIK3CB, PSMD1, ZNF304, ARL1, MS4A7, GPC4, SULF1, COQ6, MATN2, FBN1, SLCO1C1, ANXA6, RHBDF2, NCKAP1L, FOXN4, MYH4, DPYS, METTL24,
PLEKHM3, KCNJ5, MCM9, LOC100131635, ZNF778, DIO3, POLR3A, ZNF165, AMTN
